GO term: carnitine O-acetyltransferase activity
Species: Aspergillus nidulans FGSC A4
Database: Gene Ontology annotations
Description: Catalysis of the reaction: acetyl-CoA + carnitine = (R)-O-acetylcarnitine + CoA.
Identifier: GO:0004092
Parent terms: is a carnitine O-acyltransferase activity; is a O-acetyltransferase activity
Aspect: molecular function
Evidence codes: IBA biological aspect of ancestor; IEA electronic annotation; IMP mutant phenotype; ISA sequence alignment

Genes annotated directly (3):
- ANIA_10447 (choline/carnitine O-acyltransferase): enables, IBA
- ANIA_01059 (carnitine O-acetyltransferase facC): enables, IBA; ISA PMID:9829933
- ANIA_06279 (carnitine O-acetyltransferase acuJ): enables, IMP PMID:8472927; IBA; IEA
